# Lysosomal matrix

Organism: Homo sapiens
Source: Harmonizome dataset COMPARTMENTS Text-mining Protein Localization Evidence Scores 2025
Set type: cellular component
Association: protein-cellular component associations from automated text-mining of biomedical literature
Measurement: association by text-mining

Genes (183):
HSPA8 SCPEP1 CLN5 CTSD CLN6 CLN3 ACD CTSF M6PR MFSD8 PPT1 CLN8 CTSS ATP13A2 LAMP1 TPCN2 ATP12A ATP4A CTSA HSP90AA1 HSP90AB1 LAMP2 TSPAN3 TPCN1 TMEM175
KCTD7 MCOLN2 CTSB TFEB CTNS SNCA ZKSCAN3 DNAJC5 BAG1 DNAJB5 DNAJB1 IGF2R MLLT11 FYCO1 CTSL COPZ1 GRN RTF1 UVRAG SLC6A4 PHLPP1 DNAH8 ANXA6 EGFL7 ATP13A5
ABCA3 SH3GLB1 SMPD1 MCOLN1 MTOR BECN1 NOL7 COX7B2 KCTD9 NPC1 SLC15A3 EPS8L3 ST13 ATP13A4 ANK1 SPAAR SLC46A2 ATG7 ULK1 GAPDH STX17 GAA GLB1 ATP10B EPS8
IDS PARK7 PAX2 HTRA2 HSPA4 AQP2 MFHAS1 VWA1 ATG5 SAA4 RCAN1 SORT1 HSPA9 AKT1 EPS8L1 MRPL44 ATG3 MCOLN3 NBR1 TBC1D15 KPTN SCARB2 ITFG2 RHEB ATG12
EEF1A2 WNT2 RNF152 SFTPA2 ATP13A1 SPNS1 PRDM8 ATP13A3 HEXB TP53 SNRNP70 GPHRA APP NCOA4 EPS8L2 SZT2 NPC2 RB1CC1 ATG13 GPX4 VAMP7 GBA1 SERPINB1 NXNL2 SLC38A9
DRAM1 MRTO4 KLRC1 GABARAPL2 PRKCB KLRD1 RND3 MAN2C1 CCM2 GABARAPL1 RIPK3 EEF1A1 TFE3 WRNIP1 RILPL1 TXNRD1 IPO4 WDR59 DELE1 PIK3C3 SQSTM1 IFIT1B WDR24 B4GALT6 MGST3
RPRM NUCKS1 ATXN7L2 ATXN7L1 SLC66A1 WASF1 TMEM192 PLIN3 AIFM2 TP53INP2 CASP8 CALML4 CALML6 CASP3 CALML5 CALML3 FADD UCK2 TNF HKDC1 TGM2 MMP14 TRPV6 MIOS STUB1
PLIN2 UGCG VPS26B PPT2 TSC22D1 CALM3 FBF1 ATL1

Link: http://amigo.geneontology.org/amigo/term/GO:1990836
